Transcription factor: MAFB (MAF bZIP transcription factor B)
Organism: Homo sapiens
Source: UniBind robust binding sites (part 2 of 3)
Method: ChIP-seq peaks with a well-placed motif match, within 1000 bases of a transcription start site; from most of the collection's experiments

Genes with a site, most supported first, continued:
COPS2, ENSG00000259467, MIR4716, FGF7, GABPB1, ENSG00000244879, GABPB1-IT1, USP8, RNA5SP395, TRPM7, LOC128092252, AP4E1, ENSG00000273674, LYSMD2, RNU6-90P, MYO5C, MYO5A, ATOSA, RAB27A, AC018926.2, LINC03065, TCF12, ENSG00000285253, TCF12-DT, ENSG00000289948,
LIPC, SLTM, RNF111, GCNT3, AC009654.1, AC037433.1, ENSG00000240163, AC107241.1, ENSG00000259564, C2CD4A, TLN2-AS2, RPS27L, USP3, DAPK2, SNX1, CIAO2A, ZNF609, RNU5B-1, AC011939.2, ENSG00000289992, MAP2K1, SNAPC5, MIR4512, AAGAB, IQCH,
C15orf61, IQCH-AS1, MAP2K5, CALML4, CLN6, ENSG00000260007, FEM1B, ENSG00000260657, CORO2B, ENSG00000273851, RPLP1, ENSG00000245750, LINC02205, UACA, LRRC49, SENP8, ENSG00000260173, PKM, PARP6, HEXA, HEXA-AS1, ENSG00000260729, ARIH1, ENSG00000261423, NEO1,
CCDC33, UBL7, UBL7-DT, EDC3, RPP25, PRMT2IP, NEIL1, ENSG00000275645, SIN3A, PTPN9, CIMAP1C, NRG4, HMG20A, PEAK1, DNAJA4, IREB2, ENSG00000259474, PSMA4, MORF4L1, AC021483.2, MTHFS, AC015871.7, ST20-MTHFS, ENSG00000288604, ZFAND6,
FAH, ABHD17C, AC023302.1, TMC3, LOC105370921, MEX3B, ENSG00000259315, ENSG00000279758, SNHG21, AC105339.6, WHAMM, RAMAC, C15orf40, ENSG00000288850, ZSCAN2, WDR73, SEC11A, ZNF592, PDE8A, ENSG00000259375, DET1, ENSG00000173867, MIR1179, ISG20, FANCI,
ENSG00000279708, AP3S2, ARPIN, ARPIN-AP3S2, ZNF710, IDH2, ENSG00000259685, RN7SL346P, SEMA4B, BLM, CRTC3-AS1, AC124248.2, VPS33B, VPS33B-DT, AC068831.6, ENSG00000284946, AC123784.1, ENSG00000289066, AC091544.2, AC091544.4, FAM174B, LINC01581, MCTP2, ENSG00000289464, LOC105370993,
ARRDC4, ENSG00000259424, AC118658.1, TTC23, LRRC28, LYSMD4, ADAMTS17, SPATA41, LOC124903567, TARS3, LUC7L, MRPL28, NME4, METRN, SSTR5, SSTR5-AS1, AC120498.10, PERCC1, JPT2, IGFALS, TBL3, ENSG00000277602, CCNF, ENSG00000279520, AMDHD2,
ENSG00000215154, LOC652276, ELOB, AC092117.1, PRSS22, AC003965.2, NAA60, ENSG00000263212, LOC105371062, MGRN1, SEC14L5, USP7, USP7-AS1, AC012178.1, ENSG00000261617, ENSG00000283221, ENSG00000261810, AC027277.2, NUBP1, ENSG00000289073, ZC3H7A, AC010654.1, GSPT1, SNX29, NPIPB2,
ENSG00000260488, ENSG00000175604, CPPED1, MRTFB, RPS15A, COQ7, COQ7-DT, SYT17, VPS35L, GPRC5B, ABCA15P, ENSG00000283421, EEF2K, POLR3E, CCNYL7, GGA2, NDUFAB1, LINC01567, TNRC6A, LCMT1, LCMT1-AS1, KDM8, RNY1P10, SH2B1, AC133550.3,
KIF22, SEZ6L2, TMEM219, ZNF48, DCTPP1, SEPHS2, AC116348.3, FBRS, MIR762HG, MIR4519, CTF1, STX4, PRSS53, HDIP1, SIAH1, ENSG00000260249, ENSG00000261190, LOC107984901, CHD9NB, CHD9, LOC124903784, ENSG00000279722, RPGRIP1L, FTO, ENSG00000280392,
ENSG00000279523, AC007495.1, GNAO1-DT, MIR3935, ENSG00000279764, MT1X, ENSG00000259827, RSPRY1, PSME3IP1, ARL2BP, AC009090.3, ADGRG1, AC018552.2, KATNB1, ENSG00000288753, KIFC3, LOC388282, USB1, ZNF319, GOT2, ENSG00000245768, DUXAP11, ENSG00000259864, LOC107984807, B3GNT9,
PLEKHG4, ATP6V0D1, ATP6V0D1-DT, AC027682.4, AC020978.4, SMPD3, AC099521.3, RNA5SP429, TANGO6, VPS4A, NIP7, COG8, NQO1, NQO1-DT, WWP2, DDX19B, ENSG00000260537, DDX19A, DDX19A-DT, VAC14, ENSG00000260156, CALB2, SNORD71, IST1, ZFHX3,
MLKL, AC099508.1, CFDP1, AC009163.7, TMEM231, ADAMTS18, AC025284.1, AC092134.3, WWOX, AC079414.3, LOC105371354, AC027279.2, ENSG00000279378, AC092130.1, DYNLRB2, ENSG00000259867, ENSG00000278985, ENSG00000279294, CMIP, AC099524.1, ENSG00000289733, OSGIN1, SLC38A8, ENSG00000261471, KLHL36,
ZDHHC7, KIAA0513, ENSG00000289551, RNU1-103P, AC010536.2, ENSG00000260498, ENSG00000260443, ENSG00000260420, ANKRD11, ANKRD11-AS2, ENSG00000287351, RNU6-430P, ENSG00000197912, RPL13, ENSG00000200084, TLCD3A, AC087392.5, CRK, RTN4RL1-AS1, AC090617.1, TSR1, ENSG00000289388, ENSG00000263345, ASPA, TRPV3,
CAMKK1, ZZEF1, CYB5D2, AC118754.2, MED11, PSMB6, RNF167, SLC25A11, PFN1, ZNF232, ZNF232-AS1, SMIM48, WSCD1, TXNDC17, KIAA0753, MED31, C17orf100, ALOX12P2, SLC16A13, ACADVL, DLG4, GABARAP, NEURL4, ENSG00000224647, TNK1,
PLSCR3, FGF11, ZBTB4, ENSG00000181222, TNFSF13, AC016876.3, MPDU1, MPDU1-AS1, CHD3, ENSG00000288993, PER1, SNORD118, MIR4521, BORCS6, KRABD2, AC135178.4, RPL26, ENSG00000263809, ENSG00000288750, MYH10, USP43, AC118755.2, ENSG00000263684, ZNF18, ENSG00000289910,
ELAC2, ENSG00000230647, ZSWIM7, AC002553.1, ENSG00000239203, AC093484.4, ENSG00000277108, SNORD49A, MPRIP, AC104024.4, FLCN, ENSG00000264187, COPS3, AC020558.6, AC020558.2, RAI1, PRPSAP2, ENSG00000289213, SLC5A10, AC007952.4, SNORD3D, ALDH3A2, SPECC1, USP22, MAP2K3,
KCNJ12, AC068418.1, LINC02693, WSB1, MIR4522, KSR1, ENSG00000288923, SARM1, VTN, UNC119, SPAG5, ENSG00000227543, NEK8, AC010761.6, FAM222B, ENSG00000263709, NUFIP2, ENSG00000264031, SSH2, AC104984.3, BLMH, TEFM, ADAP2, RNF135, ENSG00000264148,
ENSG00000266865, LOC107984974, NF1, ENSG00000265118, AC004253.2, RHOT1, C17orf75, ENSG00000266718, ENSG00000264458, AC024614.4, ENSG00000263435, CCL2, CCL8, RFFL, NLE1, SLFN5, AC022916.1, ENSG00000289211, SNORD7, AP2B1, RPL23, SNORA21, PLXDC1, RPL19, MED1,
ERBB2, PGAP3, GRB7, NR1D1, CASC3, WIPF2, ENSG00000278918, KRT223P, ENSG00000264488, KRT10-AS1, KRTAP4-5, KRTAP4-4, KRT15, ENSG00000278954, ODAD4, CNP, NKIRAS2, DNAJC7, DHX58, HSPB9, STAT5B, AC099811.5, ATP6V0A1, MLX, RPL27,
IFI35, BRCA1, NBR2, TMEM106A, LINC00910, RNU6-406P, MIR2117HG, MIR2117, DHX8, WHSC1L2P, TMEM101, HROB, ASB16, GPATCH8, ACBD4, HEXIM2, ENSG00000224505, SPATA32, ENSG00000267278, MAP3K14, ENSG00000262879, KPNB1, AC015674.1, TBKBP1, PNPO,
ENSG00000234494, NFE2L1, NFE2L1-DT, PHB1, SLC35B1, AC015795.1, FAM117A, KAT7, DLX3, ITGA3, PICART1, H1-9P, MRPL27, EME1, AC005921.2, ANKRD40, ENSG00000278963, SPAG9, CA10, TOM1L1, COX11, ENSG00000263096, AC015845.2, CUEDC1, AC015813.1,
RNF43, ENSG00000285897, MTMR4, ENSG00000289147, LOC124904154, ENSG00000290039, TRIM37, LOC124904039, YPEL2, ENSG00000278863, DHX40, CLTC, AC091271.1, RNFT1, RNFT1-DT, USP32, ENSG00000213228, PPM1D, BRIP1, AC005828.5, ACE, STRADA, CCDC47, DDX42, PSMC5,
FTSJ3, GH2, PRR29, PRR29-AS1, SNORD104, SNHG25, SNORA50C, ENSG00000281311, AXIN2, ENSG00000289587, ARSG, PRKAR1A, ABCA6, ABCA5, ENSG00000267203, MAP2K6, ENSG00000278972, ENSG00000267653, LINC01497, KCNJ16, ENSG00000228639, LINC01152, SOX9, SOX9-AS1, ENSG00000227036,
SLC39A11, COG1, AC097641.2, RPL38, BTBD17, KCTD2, GRB2, ENSG00000265342, MIR3678, ERLN, H3-3B, UNK, AC087289.5, FBF1, SRP68, RNF157-AS1, LOC105274304, MXRA7, AC005837.4, SEC14L1, SNHG20, SCARNA16, MIR6516, LINC01987, LOC124900399,
CYTH1, TIMP2, CEP295NL, AC100788.1, LGALS3BP, EIF4A3, ENSG00000279259, AC127496.4, LMTK1, BAHCC1, ENSG00000279692, NPLOC4, SLC25A10, MAFG, MAFG-AS1, MILIP, SECTM1, FOXK2, USP14, CLUL1, ENOSF1, LINC01904, LOC105371956, MYOM1, MYL12A,
ENSG00000177337, ZBTB14, ENSG00000266149, MTCL1, GACAT2, CHMP1B, AP001269.4, ENSG00000266955, ENSG00000267199, PTPN2, AP002505.1, C18orf15, AP002439.1, AP005131.4, AP005131.2, AP005131.3, ROCK1, GREB1L, ABHD3, MIR133A1HG, AC011731.1, RIOK3, RMC1, NPC1, LINC02958,
TTC39C, TTC39C-AS1, CABYR, AC018697.1, AC007996.1, AQP4-AS1, U3, CHST9, CDH2, TTR, AC017100.1, LRRC37A7P, ENSG00000289064, TRAPPC8, AC009831.1, RNA5SP453, MEP1B, NOL4, AC104985.2, DTNA, MAPRE2, AC015967.1, AC011815.2, ZSCAN30, ZNF271P,
AC011815.1, LOC101927879, LINC00907, SYT4, ENSG00000267337, SETBP1, SETBP1-DT, SIGLEC15, ATP5F1A, ARK2N, RPL17-C18orf32, RPL17, SNORD58B, AC090227.3, MIR4320, MBD1, CXXC1, MRO, MEX3C, ENSG00000280098, TCF4, LOC105372126, LINC01416, AC009271.1, WDR7,
TXNL1, WDR7-OT1, FECH, NEDD4L, ENSG00000267396, ZNF532, AC016229.1, CCBE1, RPLP0P12, RPL17P44, KDSR, KDSR-DT, LINC00305, AC005909.1, TMX3, ENSG00000266304, AC091646.1, LOC124904358, AC015819.2, AC009716.1, ZNF516, ZNF516-DT, ENSG00000266256, ENSG00000266312, ENSG00000276397,
MBP, AC018445.1, TMEM259, RNU6-2, ABCA7, MIDN, CIRBP, GAMT, DAZAP1, UQCR11, ENSG00000267059, REXO1, AP3D1, JSRP1, GADD45B, SGTA, THOP1, TLE2, ENSG00000279599, DOHH, DAPK3, EEF2, UBXN6, AC011498.1, DPP9,
ENSG00000290068, CAPS, AC104532.2, RFX2-AS1, INSR, SNAPC2, MARCHF2, ZNF414, ZNF558, MBD3L1, AC008734.2, ZNF317, ICAM1, AP1M2, TMED1, AC011472.3, ENSG00000267174, CCDC159, EPOR, ZNF627, ZNF833P, ZNF823, ZNF440, ENSG00000257355, ZNF878,
ZNF844, ENSG00000213297, ZNF625, ZNF44, ZNF563, ZNF799, ENSG00000268744, ZNF709, ENSG00000269755, TNPO2, PRDX2, THSD8, DNASE2, AC020934.2, FARSA, TRMT1, CACNA1A, ZSWIM4, TECR, DNAJB1, MIR639, HACL2, BRD4, AC005785.1, TPM4,
EPS15L1, CHERP, AC008764.6, NWD1, USE1, GTPBP3, MVB12A, AC010319.3, ARRDC2, ENSG00000273654, IL12RB1, RAB3A, LSM4, ELL, FKBP8, CRTC1, COPE, DDX49, ZNF93, ENSG00000269274, BNIP3P19, BNIP3P20, ZNF737, ENSG00000268560, LINC00664,
ZNF43, ENSG00000275201, ZNF681, ZNF254, AC092279.1, LINC00662, LINC02987, POP4, AC020912.1, LINC01782, PEPD, CHST8, ZNF792, SCN1B, LSR, FFAR3, ENSG00000288731, ENSG00000289246, FFAR2, NPHS1, WDR62, THAP8, ENSG00000280023, LINC00665, AC092295.1,
ZNF260, ZNF461, ZNF790, ZNF345, ENSG00000291239, ZNF585B, ZNF875, ZNF570, ZNF569, ZNF540, ZNF571, CATSPERG, PSMD8, ENSG00000268083, RINL, SARS2, MRPS12, PAK4, ENSG00000288919, SUPT5H, DYRK1B, ZNF546, PLD3, COQ8B, ITPKC,
RAB4B, ENSG00000171570, EGLN2, AC011462.4, EXOSC5, BCKDHA, B3GNT8, ARHGEF1, ENSG00000213904, CEACAM1, ZNF576, IRGQ, SRRM5, ZNF283, ZNF223, ZNF225-AS1, ZNF225, ZNF234, ENSG00000289428, ZNF227, MIR4531, TOMM40, ENSG00000267282, AC005757.1, ERCC2,
ERCC1, OPA3, GIPR, QPCTL, SNRPD2, SIX5, ENSG00000267395, CCDC8, PNMA8B, ARHGAP35, ZC3H4, AC011466.1, CARD8, CARD8-AS1, SYNGR4, TMEM143, GRWD1, DBP, SEC1P, LOC105372432, AC026803.2, PPFIA3, SNORD32A, RPS11, PRMT1,
PTOV1, PTOV1-AS1, TBC1D17, AKT1S1, ZNF473CR, ZNF473-AS1, POLD1, ENSG00000269388, LINC01530, ZNF616, ZNF347, ZNF331, PTPRH, AC010327.5, AC010327.7, PPP6R1, ISOC2, AC008735.4, ZNF581, ZNF444, ZIM2-AS1, ZNF460, ZNF460-AS1, ZNF749, ZNF256,
ZNF606, ZNF606-AS1, SLC27A5, AC012313.9, ZBTB45, TRIM28, RN7SL525P, MZF1, RPL23AP79, TMEM18, TMEM18-DT, MYT1L, ENSG00000289941, EIPR1, TRAPPC12, ADI1, LOC124907725, AC108488.1, ENSG00000289136, ENSG00000232718, ENSG00000229550, ENSG00000289300, ENSG00000232044, RSAD2, CMPK2,
LOC105373418, ENSG00000243491, AC010969.1, KLF11, ODC1, SNORA80B, AC099344.2, GREB1, MIR4429, AC012456.2, MIR3681HG, NBAS, GACAT3, VSNL1, TTC32, ENSG00000271991, PUM2, AC023137.1, HS1BP3, LINC01884, ENSG00000235497, ENSG00000224361, SF3B6, FAM228B, CENPO,
PTRHD1, DNAJC27, DNAJC27-AS1, DNMT3A, ENSG00000289567, DTNB, ASXL2, KIF3C, SELENOI, ADGRF3, CIB4, MAPRE3, CCDC121, GPN1, SUPT7L, SLC4A1AP, AC074011.1, LOC100505774, PPP1CB, AC097724.1, TOGARAM2, PCARE, CLIP4, YPEL5, CAPN13,
EHD3, XDH, MEMO1, SPAST, BIRC6, MIR558, BIRC6-AS2, RASGRP3, SULT6B1, CEBPZOS, NDUFAF7, CEBPZ, LINC03063, ENSG00000290100, AC009229.3, ATL2, SRSF7, GEMIN6, SOS1, CDKL4, MAP4K3, MAP4K3-DT, ENSG00000227028, ENSG00000289013, SLC8A1,
AC007317.2, LINC01914, VDAC1P13, ENSG00000289082, AC010883.1, THADA, DYNC2LI1, SLC3A1, PREPL, CAMKMT, SIX3, SIX3-AS1, SIX2, PRKCE, RPL36AP14, RHOQ, ATP6V1E2, AC073283.2, EPCAM, ENSG00000234690, FBXO11, LOC100506235, ENSG00000226366, AC139712.3, RNU6-997P,
ENSG00000115239, GPR75, RTN4, MTIF2, PRORSD1P, LOC124900537, PPP4R3B, EFEMP1, VRK2, AC068193.1, ENSG00000233723, PAPOLG, ENSG00000212978, DEMA1, AHSA2P, RNU6-1145P, LOC107985767, ENSG00000289855, FAM161A, ENSG00000289247, CCT4, EHBP1, AC092567.1, AC012368.1, LGALSL,
ENSG00000223935, RAB1A, ENSG00000226819, ENSG00000232046, AC007403.1, LINC01812, PPP3R1, PPP3R1-AS1, AC017083.1, GKN1, NFU1, AAK1, ANXA4, RN7SL470P, PCBP1-AS1, PCBP1, C2orf42, MCEE, MPHOSPH10, DYSF, SFXN5, SMYD5, LOC105374802, ALMS1P1, ENSG00000204872,
DUSP11, STAMBP, DGUOK, TET3, ENSG00000257800, SLC4A5, C2orf81, AC005041.4, INO80B, INO80B-WBP1, MRPL53, LOXL3, DOK1, LOC124906195, AC068616.1, AC079117.2, LRRTM4, AC106874.1, TGOLN2, ENSG00000290110, RETSAT, ELMOD3, VAMP8, ST3GAL5, ENSG00000287628,
MRPL35, REEP1, CD8A, EIF2AK3, EIF2AK3-DT, IGKV5-2, TMEM127, LMAN2L, CNNM3, ENSG00000289135, ANKRD39, ACTR1B, LOC124900516, MGAT4A, TSGA10, LIPT1, ENSG00000273155, LINC01849, CNOT11, ENSG00000281162, IL18R1, AC007278.1, SLC67A2, TMEM182, TGFBRAP1,
FHL2, LINC02946, AC108868.1, LIMS1, EDAR, AC011753.2, SEPTIN10, SOWAHC, BCL2L11, AC017002.6, ZC3H8, ZC3H6, PAX8, AC104653.2, DDX18, ENSG00000236255, INSIG2, DBI, C2orf76, TMEM37, SCTR-AS1, LOC124907880, RNU4ATAC, ENSG00000265451, CNTNAP5,
CNTNAP5-DT, AC012508.1, AC012508.2, BIN1, MAP3K2, AC068282.2, AC010976.1, IWS1, SFT2D3, VMA22, IMP4, GPR148, AMER3, LOC124907890, ARHGEF4, FAM168B, LINC03124, GPR39, NCKAP5-AS2, MGAT5, ENSG00000287463, ENSG00000228098, CCNT2, ENSG00000224043, ZRANB3,
UBXN4, HNMT, LRP1B, QTMAN, ZEB2, LINC01911, ENSG00000229143, ACVR2A, MBD5, ENSG00000231079, MMADHC, MMADHC-DT, RND3, AC023469.2, RBM43, NMI, ARL5A, ERMN, ACVR1, UPP2-IT1, AC005042.2, TANK, ENSG00000224467, PSMD14, PSMD14-DT,
SLC4A10, AC062022.2, LOC101929532, FAP, COBLL1, AC019197.1, SCN2A, CSRNP3, GALNT3, AC009495.3, SCN1A, SCN9A, SCN7A, MIR4774, PPIG, MYO3B, GORASP2, METAP1D, RAPGEF4, SP3, CIRSR, SCRN3, AC010894.3, CHN1, ATF2,
MIR933, AC096649.1, ATP5MC3, LNPK, AC074286.1, HNRNPA3, AC079305.3, MIR4444-1, NFE2L2, AC079305.1, AGPS, AGPS-DT, PDE11A, RBM45, OSBPL6, CHROMR, PRKRA, PJVK, ENSG00000237298, ENSG00000231541, ZNF385B, CERKL, PPP1R1C, DNAJC10, NCKAP1,
DUSP19, NUP35, ENSG00000227227, ZSWIM2, ASNSD1, ASDURF, ENSG00000286165, ANKAR, OSGEPL1, OSGEPL1-AS1, AKAP19, INPP1, RN7SKP179, GLS, STAT1, STAT4, LINC01825, HECW2, GTF3C3, PGAP1, COQ10B, HSPE1, HSPD1, MOB4, MARS2,
AC016746.1, SPATS2L, SGO2, CFLAR, MTND4LP16, MTND4P29, CDK15, SUMO1, SNORD70B, ABI2, AC080075.1, PPIAP68, AC007679.1, NDUFS1, EEF1B2, AC010731.2, CPO, MIR2355, ENSG00000229647, AC083900.1, PLEKHM3, C2orf80, PIKFYVE, UNC80, ENSG00000234281,
SPAG16, ENSG00000196096, MREG, RPL37A, RPL37A-DT, ENSG00000287498, RPL7L1P9, TNS1, CATIP, USP37, CNOT9, BCS1L, ZNF142, AC009974.2, ENSG00000236445, CRYBA2, CNPPD1, RETREG2, DNAJB2, PTPRN, DNPEP, GMPPA, AC053503.5, CHPF, TMEM198,
AC009955.2, LOC105373888, ENSG00000231802, RNF228, SCG2, SERPINE2, CUL3, DOCK10, NYAP2, RHBDD1, ENSG00000290086, LOC124900533, LINC01807, RN7SKP283, LOC124907995, DNER, TRIP12, FBXO36, SP110, PSMD1, HTR2B, ENSG00000204121, RNU6-107P, SCARNA6, HJURP,
AC097713.3, UBE2F, UBE2F-SCLY, PER2, IFT54, ENSG00000286307, AC023787.1, ENSG00000219159, KIF1A, CROCC2, HDLBP, LOC105373973, AL034548.1, TBC1D20, FAM110A, PSMF1, SDCBP2, SDCBP2-AS1, STK35, SNRPB, UBOX5, FASTKD5, ENSG00000288577, ADISSP, CDC25B,
CENPB, ENSG00000274949, AP5S1, PRNP, RPS4XP2, PRNT, AL121890.5, CDS2, PCNA, CHGB, HAO1, ENSG00000182621, AL354824.1, SNAP25-AS1, MKKS, SLX4IP, AL158042.1, AL161938.1, BTBD3, BTBD3-AS1, SPTLC3, AL121582.1, OTOR, PCSK2, AL359511.3,
BFSP1, SNORD17, ZNF133, SLC24A3, AL136090.1, ENSG00000287430, SLC24A3-AS1, RIN2, AL121761.1, AL049648.1, ENSG00000280229, KIZ, XRN2, AL117332.1, ENSG00000279082, ENSG00000278410, AL109807.1, LOC284788, LOC105372564, ENSG00000230492, GZF1, LOC124904965, ENSG00000286117, NINL, HM13-IT1,
HM13-AS1, ID1, ENSG00000289875, BCL2L1-AS1, ABALON, AL049539.1, ENSG00000286311, CBFA2T2, ACTL10, XPOTP1, AHCY, DYNLRB1, TP53INP2, GGT7, EDEM2, PROCR, CPNE1, RBM12, SCAND1, AL035420.1, NORAD, AL035420.3, RBL1, AL136172.1, MROH8,
RPN2, PPP1R16B, HSPE1P1, MAFB, SNHG35, LOC107985380, SGK2, OSER1, OSER1-DT, FITM2, HNF4A-AS1, ENSG00000168746, PKIG, AL118522.1, SLPI, CTSA, NEURL2, ZNF335, MMP9, ZNF334, LOC100131496, ENSG00000289895, SULF2, ENSG00000234967, ENSG00000237423,
AL137078.2, CSE1L, CSE1L-DT, ZNFX1, ZFAS1, SNORD12C, ENSG00000274760, ENSG00000277830, SLC9A8, GLYR1P1, SPATA2, AL161937.1, LINC01275, LINC01270, RIPOR3, RIPOR3-AS1, ADNP-AS1, DPM1, MOCS3, SALL4, ENSG00000275958, ENSG00000232465, TSHZ2, ENSG00000287886, AC006076.1,
RAE1, AL050327.1, STX16, STX16-NPEPL1, AL139349.1, PHACTR3, MIR548AG2, LSM14B, ENSG00000289236, ENSG00000174403, MIR1-1HG, MIR1-1, AL357033.3, AL117379.1, SOX18, SAMSN1, LOC105372738, AF127577.3, AJ009632.2, MIR99AHG, LINC01687, AP000477.3, MRPL39, ATP5PF, GABPA,
RNU6-123P, ENSG00000231236, HEMK2, USP16, AF129075.2, MIS18A, CFAP298, CFAP298-TCP10L, SYNJ1, PAXBP1-AS1, AP000290.1, IFNAR1, ENSG00000289238, GART, SON, ENSG00000237945, RCAN1, CBR3-AS1, AP001432.1, DYRK1A, ENSG00000289538, ETS2, ENSG00000205622, HMGN1, B3GALT5,
B3GALT5-AS1, AF064860.1, DSCAM, BACE2, MX1, ENSG00000184012, PRDM15, C2CD2, ZNF295-AS1, ENSG00000289322, ABCG1, RNA5SP492, AP001625.2, PDE9A, AGPAT3, RNU6-859P, TSPEAR, C21orf58, S100B, PRMT2, AC006946.2, HDHD5, HDHD5-AS1, ADA2, CECR3,
BID, MIR648, MICAL3, ENSG00000235617, TUBA8, UFD1-AS1, C22orf39, UFD1, CDC45, GNB1L, RTL10, ENSG00000289960, TANGO2, AC007731.3, SERPIND1, PPM1F, ENSG00000224086, IGLVV-66, ENSG00000253242, ENSG00000227710, ENSG00000254308, IGLV6-57, IGLV11-55, BCR, BCRP8,
ENSG00000271138, CRYBB2P1, HPS4, CHEK2, Z93930.3, Z93930.2, KREMEN1, RHBDD3, EWSR1, GAS2L1, LOC102723305, NF2, HORMAD2, HORMAD2-AS1, ENSG00000289888, MTFP1, PES1, TCN2, SELENOM, PIK3IP1, ENSG00000228839, PISD, RNU6-201P, ENSG00000227813, SLC5A1,
LOC339666, IGLCOR22-2, ENSG00000286592, Z82244.2, Z82244.1, APOL6, Z95114.4, APOL2, AL022313.2, TXN2, EIF3D, PLA2G6, TMEM184B, ENSG00000286144, TOMM22, ENSG00000228274, GTPBP1, SUN2, CBX6, RPL3, SNORD43, GRAP2, TNRC6B, ENSG00000261202, RPL7P52,
ENSG00000172912, EP300-AS1, RANGAP1, PMM1, SNU13, C22orf46P, Z99716.1, POLDIP3, Z93241.1, RNU12, PACSIN2, AL031595.3, LOC730668, LOC124905134, ENSG00000182257, ENSG00000241990, MIR3619, FP325332.1, TRMU, MIR6821, SCO2, SYCE3, ENSG00000237990, IL5RA, ITPR1,
ITPR1-DT, ENSG00000275981, EGOT, LOC124906209, BHLHE40-AS1, LMCD1, ENSG00000227110, SRGAP3, SRGAP3-AS4, THUMPD3, AC026191.1, SETD5, TTLL3, RPUSD3, GHRLOS, ENSG00000276678, SEC13, ATG7, TSEN2, NUP210, HDAC11, HDAC11-AS1, ENSG00000228242, ENSG00000290044, CCDC174,
CAPN7, COL6A4P1, SH3BP5, MIR4270, HACL1, BTD, ANKRD28, DPH3, OXNAD1, TBC1D5, SATB1, ZNF385D-AS2, UBE2E1, ENSG00000223791, NKIRAS1, ENSG00000230807, RBMS3-AS2, OSBPL10-AS1, OSBPL10, ZNF860, DYNC1LI1, CNOT10, RN7SL296P, CRTAP, UBP1,
CLASP2, MLH1, EPM2AIP1, DLEC1, MYD88, OXSR1, EXOG, LOC105377035, RPSA, EIF1B, ENTPD3-AS1, ENTPD3, ZNF620, ZNF621, AC099541.1, AC009743.1, SS18L2, SEC22C, NKTR, HHATL, HHATL-AS1, ANO10, TCAIM, AC104187.1, C3orf86P,
ZNF445, ZNF660, ZNF502, ZNF501, LARS2, ENSG00000232455, SACM1L, ENSG00000230530, LZTFL1, LRRC2, CRIPTO, FAM240A, CCDC12, PTPN23, PTPN23-DT, SPMIP3P1, ZNF589, FBXW12, PFKFB4, IP6K2, ARIH2, ARIH2OS, P4HTM, LOC124909376, ENSG00000285416,
WDR6, INKA1, GNAI2, LINC03143, AC096920.1, ENSG00000273356, DCAF1, ABHD14B, ACY1, RPL29, POC1A, WDR82, NEK4, MIR8064, TKT, DCP1A, SELENOK, ENSG00000289063, CCDC66, ARHGEF3, APPL1, HESX1, DNAH12, ARF4, ENSG00000272146,
RPP14, HTD2, PDHB, CFAP20DC-AS1, RPL10AP6, FEZF2, CADPS, RN7SL863P, ATXN7, PSMD6-AS2, PSMD6-AS1, PSMD6, PRICKLE2-AS1, PRICKLE2-AS3, PRICKLE2, MAGI1-IT1, KBTBD8, AC020655.1, TMF1, FRMD4B, MITF, RN7SL418P, EIF4E3, GPR27, ENSG00000285708,
LINC00870, LINC00877, AC134508.2, ENSG00000163602, PDZRN3-AS1, GBE1, CHMP2B, ENSG00000288780, AC109129.1, PROS1, STX19, NSUN3, DHFR2, ARL6, GABRR3, CLDND1, CLDND1-AS1, ST3GAL6, FILIP1L, TBC1D23, AC129803.1, TMEM45A, TFG, ABI3BP, SENP7,
TRMT10C, PCNP, RPL24, ENSG00000244119, NXPE3, BBX, MYH15, DZIP3, LINC00488, AC063923.2, ENSG00000242242, PLCXD2, PHLDB2, AC117509.1, TMPRSS7, CD200, CCDC80, LINC02044, BOC, SIDT1, USF3, GRAMD1C, ZDHHC23, AC128687.2, AC093010.2,
ZBTB20, AC026341.1, GAP43, AC092468.1, IGSF11, TEX55, B4GALT4-AS1, ARHGAP31, ARHGAP31-AS1, TMEM39A, ADPRH, ENSG00000272967, GSK3B-DT, RABL3, STXBP5L, ARGFX, FBXO40, GOLGB1, ENSG00000288868, CASR, WDR5B, ENSG00000242531, WDR5B-DT, PARP9, DTX3L,
SEC22A, UMPS, ENSG00000288713, ENSG00000244286, 7SK, ZNF148, ENSG00000289324, MCM2, TPRA1, ABTB1, RUVBL1, RPN1, RAB7A, ACAD9, ACAD9-DT, EFCC1, EFCAB12, TMCC1, TMCC1-DT, RN7SKP212, ATP2C1, ENSG00000289118, NPHP3, NPHP3-AS1, NPHP3-ACAD11
